microRNA set: positive regulation of cell population proliferation (GO:0008284)
Species: Rattus norvegicus
Database: miEAA, GO Annotations indirect mature

microRNAs (60):
- rno-let-7a-5p
- rno-let-7d-3p
- rno-let-7d-5p
- rno-let-7i-5p
- rno-miR-1-3p
- rno-miR-101a-3p
- rno-miR-107-3p
- rno-miR-124-3p
- rno-miR-132-3p
- rno-miR-133a-3p
- rno-miR-133b-3p
- rno-miR-138-5p
- rno-miR-140-5p
- rno-miR-141-3p
- rno-miR-144-3p
- rno-miR-145-5p
- rno-miR-150-5p
- rno-miR-15b-5p
- rno-miR-16-5p
- rno-miR-17-5p
- rno-miR-18a-5p
- rno-miR-193b-3p
- rno-miR-199a-5p
- rno-miR-19b-3p
- rno-miR-200a-3p
- rno-miR-203a-3p
- rno-miR-206-3p
- rno-miR-208b-3p
- rno-miR-21-3p
- rno-miR-21-5p
- rno-miR-212-3p
- rno-miR-214-3p
- rno-miR-216a-5p
- rno-miR-221-3p
- rno-miR-222-3p
- rno-miR-26a-5p
- rno-miR-26b-5p
- rno-miR-27a-3p
- rno-miR-290
- rno-miR-29a-3p
- rno-miR-29b-3p
- rno-miR-30c-5p
- rno-miR-30e-5p
- rno-miR-31a-5p
- rno-miR-320-3p
- rno-miR-322-5p
- rno-miR-331-3p
- rno-miR-338-3p
- rno-miR-34a-3p
- rno-miR-34a-5p
- rno-miR-351-5p
- rno-miR-363-3p
- rno-miR-378a-3p
- rno-miR-433-3p
- rno-miR-494-3p
- rno-miR-503-5p
- rno-miR-93-5p
- rno-miR-98-5p
- rno-miR-99a-5p
- rno-miR-9a-5p
